Organism: Homo sapiens
Source: ChEA3 tissue library, ovary
Content: genes co-expressed with the factor in samples of this tissue

Co-expressed genes (300):
OR2A15P, OR2P1P, RP11-326I11.1, CCR8, PAX7, C1QTNF8, RP11-407P15.2, TGM6, RP11-380I10.3, CD8A, RP11-144C15.2, TMED1, SLC6A7, AIM2, IGHVII-62-1, DYNLL1P2, CTD-2545M3.6, LCE2D, SLED1, CYCSP23, OR7E47P, TRUB2, MYH6, IGHV4OR15-8, RP11-599B13.9,
ZDHHC16, TRIM11, AC007908.1, RFTN2, OR1X1P, RP11-157L3.11, HNRNPA1P10, RP4-551E13.2, CYCSP26, H3C4, SLC6A21P, ABHD17AP3, RP11-812E19.9, FCRL3, NPAP1P4, IGLV3-13, IGHV3OR16-8, TNS1, CDH20, RPL7L1P7, TTC39B, XXBAC-BPGBPG34I8.1, ZNF461, RD3, WHRN,
SLC5A10, ERVW-2, MS4A1, LRFN1, OTOS, ERICH1, CD19, KB-1582A10.1, RP11-579O24.1, RPL18AP2, TRGV1, TDH, ACTG1P20, RP11-3K24.1, GRK6P1, AANAT, LRRTM2, RP11-294C11.2, IGLV10-54, RP5-1057J7.1, MTND5P12, RP3-358H7.1, DCLK1, TMEM145, RP11-398A8.1,
IL12B, PCDHGA3, RP1-139D8.6, LRRC18, DEPDC5, TBX10, AC063976.1, CLEC17A, IGHV3OR16-13, EFCC1, POU2F2, AP001331.1, IGHVII-30-1, OR51S1, TRBV5-4, TBX19, IL18BP, ARL4AP2, PDE11A, SKAP1, RP3-393P12.1, RP11-49K24.9, DCANP1, GCFC2, IGHV1OR15-3,
ADAT2, USE1, CD40LG, IGKV1D-37, FAM153CP, GBP5, GTF2E2, CIAO3, CFAP221, IGHV1OR15-1, RP11-294C11.4, ANO7L1, GIMAP1-GIMAP5, MAFK, CD27, CTD-3148I10.9, SAMD4A, TIMD4, TRAV38-2DV8, CBFA2T3, RP11-223J15.2, ZNF335, PRSS22, RP11-119F19.4, PPM1F,
SEMA6C, NUDT8, NFATC4, CYGB, AC006499.6, CRADD, NMNAT1P1, FDCSP, THAP12P6, RP5-837I24.5, CENPUP2, GP1BA, CHAD, TTLL1, COG4, LDLRAP1, GNAO1, GCSHP3, ZNF805, PVRIG, ATP5MC1P5, IGHV4-31, CTB-133G6.1, SPATA31F3, HLA-G,
AKR1B15, SYNPO2L, RPEP2, MZB1, AC096579.13, IGKV1OR2-108, GRIN3B, RP5-837O21.2, RP11-340M11.1, UBTF, RPL18AP3, RP11-1396O13.1, RP3-347M6.3, BRF1, ASB17, IGHV3-66, C22orf39, OR5BH1P, VAV1, CTSG, INTS6, TRBV21-1, RP11-613F22.7, GRAP, IGHV3-63,
TRBC1, ISG20, FAM50B, AC079753.4, ZBTB14, RPS11P5, TBATA, ANKRD13D, NUTF2P6, MCPH1, MN1, NECAP2, AL049829.1, ABC7-42404400C24.1, GABRB2, IGHV3-41, TENT5C, PDCD7, CNIH2, AC131097.4, TRAV17, TPSD1, IGKV1D-43, TIFAB, MTRF1LP1,
PSMG3, IGHV4-4, RP11-15H7.2, RPSAP71, ATF2, CD48, NCAPD3, TIGIT, OR2A14, EOLA1, RXFP4, CH507-9B2.1, TNRC18P1, IGHV1-2, PRR29, CTC-281F24.3, HNRNPA1P70, GCC2, STARD7, RCSD1, RIPK3, HNRNPA3P9, CIITA, NLRC5, SASH1,
HLA-DOB, OR51AB1P, IL9R, QRSL1P1, IGHV3-23, RASSF1, CARD11, FCGR2A, ASS1P12, MCM3AP, SH3GL1P3, RP5-1174J21.2, CNKSR2, MMP14, TMEM176B, IGHG3, RP4-778K6.1, RP11-157L3.10, KCNMB1, FHOD1, SCN5A, TNFSF12, IPPK, CHMP1B, AC007899.3,
CD72, TRPC3, IGHV2-70, AC011816.1, PSAT1P2, RP11-231C14.4, RP11-646J21.7, IGKV1-39, NSRP1, IGKV1-12, HEMGN, TMEM116, RP5-1065J22.2, BEST1, PRDM12, ACAP1, MTMR3, AC063976.7, IGLV6-57, C19orf84, TOX4, SYNE1, CCDC88C, PDZD4, PDCL3P6,
PTPN7, PRICKLE3, CCNJP2, RP11-544A12.5, KPNA3, CTD-2583A14.10, RP11-59H7.1, RP11-534L6.3, RP11-1094M14.8, AC129778.2, KIAA0586, POLR2F, SNURF, SPATA31A7, PALD1, RP11-240G22.1, CDK5, IRF8, ELN, CXCL13, RP11-974F13.5, ARIH2OS, MPO, FAM169BP, RP11-497H16.8

Transcription factor: EBF1 (EBF transcription factor 1)
